Organism: Xenopus tropicalis
Source: Alliance of Genome Resources disease annotations
Evidence codes: IEA electronic annotation

Associated genes (1):
- celsr1 (cadherin EGF LAG seven-pass G-type receptor 1): implicated via orthology, IEA based on CELSR1 (Hsa)

Disease: yellow nail syndrome
A syndrome that is characterized by an accumulation of protein-rich fluid (lymph) in the soft layers of tissue under the skin resulting in pleural effusions, lymphedema (due to lymphatic hypoplasia) and yellow dystrophic nails hat lack a cuticle, grow slowly, and are loose or detached.
Identifier: DOID:0050468
Synonyms: lymphedema and yellow nails; YNS
Parent terms: is a pigmentation disease; is a syndrome; is a lymphedema; is a Malformed Nails
